GO term: 4-aminobutyrate transaminase complex
Species: Gallus gallus
Database: Gene Ontology annotations
Description: A homodimeric protein complex that possesses 4-aminobutyrate transaminase activity.
Identifier: GO:0032144
Synonyms: ABAT complex; GABA transaminase complex; GABA-T complex
Parent terms: is a intracellular protein-containing complex; is a transferase complex
Aspect: cellular component
Evidence codes: IEA electronic annotation

Genes annotated directly (1):
- ABAT (4-aminobutyrate aminotransferase): part of, IEA
